# regulation of cell development

Organism: Gallus gallus
Source: Gene Ontology annotations
Aspect: biological process
Evidence codes: IEA electronic annotation

Any process that modulates the rate, frequency or extent of the progression of the cell over time, from its formation to the mature structure. Cell development does not include the steps involved in committing a cell to a specific fate.

Genes annotated directly (2):
- ATG7 (autophagy related 7): involved in, IEA
- DUSP10 (dual specificity phosphatase 10): involved in, IEA

Further genes annotated to more specific terms (278):
GPR137B, KIF14, EP300, CDC73, PLXND1, INPP5D, HOXA5, CNTF, MEIS1, SERPINF1, GDPD2, TGM2, ZFP36L2, CUX2, NEURL1, NF2, MED1, CLCF1, JUP, DIP2B, FMR1, NFKBIZ, TMEM131L, RUNX3, FZD3,
ABCB10, HSPA9, MAP2, WNT2B, LOC419074, MYF6, PRKCH, BMP4, A0A8V0XY91, ANKRD27, LRRK2, RFLNA, FAM102A, IL12B, A0A8V0YBI2, APPL2, FBXW8, RARA, FOXJ1, A0A8V0YYC6, GPR55, TGFB1, LEO1, RECK, ASCL2,
MYOG, CRTAM, NAP1L1, RUNX1, PRUNE1, SOX11, POU4F1, TNFRSF11A, PLXNB3, PITHD1, CAPRIN2, NOG, EPHA7, TCP11, NOS1, MYOD1, GAS6, SORL1, PPP1R36, NR1D1, ZBTB7B, OCSTAMP, PCASP1, ULK2, INHBA,
LRRC17, ZC3H12A, PRTG, SIGLEC15, NOTCH2, FES, INFG, NF2L, CASP8, FOXN1, CEBPB, MAFB, RAG1, NCKAP1L, TRIB1, OBSL1, NEUROD1, RASSF10, A0A8V0YNK0, LOC101748577, TNFSF11, SEMA4D, CD74, NTRK2, TNFRSF1B,
SCIN, FEZF1, EDNRB, RAPGEF2, A0A8V0XI19, MYB, RC3H1, CTR9, ZNF335, TNFAIP6, BMPR2, SEMA3G, ZMIZ1, POU4F2, AMBRA1, GLI3, PAF1, IGF1, MEIS2, HES6, IRF1, FEZF2, RBFOX2, BNC1, MPL,
SOX10, PCK1, MAP3K13, TBX21, ADIPOQ, BHLHE40, TRIM32, HCLS1, FBN1, EFNA5, CDH5, ASCL1, BHLHE41, CLDN5, STAT3, FBXO22, FANCA, SFRP1, ULK1, TESC, DCSTAMP, PRKCZ, PAFAH1B1, P4HTM, HES1,
BIN1, HEY1, RLIM, ETS1, B2M, FADD, GORASP1, SMAD6, MAP6, QKI, NOTCH1, HESC, VCL, RELN, JAK3, CSF1, KDM1A, LHX2, ACVR1B, ROBO1, PCM1, BCL6, TRPV2, STAT1, SOX12,
LDB1, SOX8, ROCK2, DSCAM, DLK1, ISLR2, ISLR, PLCB1, GPER1, PPARGC1B, DBN1, THY1, SLITRK1, GOLGA4, ABL1, HEYL, WEE2, LOXL3, HSF1, CDK6, RFLNB, SYT4, NTN1, MAPK14, DISC1,
TOX, MTOR, NUMB, CNOT4, HOOK3, A0A8V0XME4, ZFYVE27, TTPA, PRKCI, IL34, ANXA1, LOC107051857, TRAF6, YTHDF2, RBM15, SLIT2, LRP2, PLXNB2, HMGB2, ZFPM1, SHH, GATA3, CLOCK, S1PR2, FXR1,
TWF2, WNT2, CNTFR, BRD2, MYSM1, CDH2, FOXP1, RHOH, IKZF3, MYF5, WDR61, RASGRP1, LMOD3, PRDM1, ZNF365, CHODL, A0A8V0ZVA9, ATOH1, MYC, PTPRS, EIF6, FAM210B, DCT, DAAM2, VIM,
BRD1, RAB21, HDAC9, KCNK18, HES5B, PTK2B, FBXW7, TM4SF19, CSF3, A0A3Q3ASC7, PRELID1, PRKDC, A0A8V0YXK2, CAV3, PCID2, SEMA7A, ADD1, RC3H2, ATP11C, PTHLH, PLAG1, LRP4, OPA1, PIK3R6, IHH,
CTNNB1, SIRT2, SS18L1

Identifier: GO:0060284
Parent terms: is a regulation of cell differentiation
Regulates: regulates cell development
Child terms with annotated genes: positive regulation of cell development (140); negative regulation of cell development (73); regulation of eye photoreceptor cell development (1); regulation of skeletal muscle fiber development (7); regulation of neurogenesis (118); regulation of cardiac muscle fiber development (1); negative regulation of respiratory burst involved in inflammatory response (1); regulation of chondrocyte development (4); regulation of establishment of blood-brain barrier (2); regulation of endothelial cell development (8); regulation of cell maturation (8); regulation of hemopoiesis (136); regulation of oogenesis (1); regulation of type B pancreatic cell development (1)
